positive regulation of neurotrophin TRK receptor signaling pathway
Sus scrofa, Gene Ontology annotations

Any process that activates or increases the frequency, rate or extent of the neurotrophin TRK receptor signaling pathway.

Identifier: GO:0051388
Synonyms: positive regulation of nerve growth factor receptor signalling pathway; positive regulation of NGF receptor signaling pathway; positive regulation of NGF receptor signalling pathway; up regulation of nerve growth factor receptor signaling pathway; up-regulation of nerve growth factor receptor signaling pathway; upregulation of nerve growth factor receptor signaling pathway
Parent terms: is a positive regulation of signal transduction; is a regulation of neurotrophin TRK receptor signaling pathway
Regulates: positively regulates neurotrophin TRK receptor signaling pathway
Aspect: biological process
Evidence codes: IEA electronic annotation

Genes annotated directly (1):
- TMEM108 (transmembrane protein 108): involved in, IEA
